Organism: Homo sapiens
Source: Harmonizome
Biomolecular interactions between metabolites and proteins, such as processing enzymes, curated from literature

## CL(22:5(7Z,10Z,13Z,16Z,19Z)/18:2(9Z,12Z)/18:2(9Z,12Z)/18:1(11Z))
Genes: APOH, CRLS1, LCLAT1

## 5-Amino-6-(5'-phosphoribitylamino)uracil
Genes: PHPT1

## Gamma-Glutamylcysteine
Genes: GCLC, GGCT, GSS, QPCT

## trans-3-Chloroacrylic acid
Genes: ALDH1B1, ALDH2, ALDH3A2

## CL(20:4(5Z,8Z,11Z,14Z)/18:2(9Z,12Z)/18:2(9Z,12Z)/18:2(9Z,12Z))
Genes: APOH, CRLS1, LCLAT1

## 8-Oxo-dGMP
A purine 2'-deoxyribonucleoside 5'-monophosphate having 8-oxo-7,8-dihydroguanine as the nucleobase. (Chemical Entities of Biological Interest Ontology, CHEBI_63223)
Genes: NUDT1, NUDT15, NUDT18, NUDT5

## CL(22:6(4Z,7Z,10Z,13Z,16Z,19Z)/22:6(4Z,7Z,10Z,13Z,16Z,19Z)/18:2(9Z,12Z)/18:2(9Z,12Z))
Genes: APOH, CRLS1, LCLAT1

## 4,4-Dimethyl-5a-cholesta-8-en-3b-ol
Genes: DHCR24

## Gamma-linolenoyl-CoA
An unsaturated fatty acyl-CoA that results from the formal condensation of the thiol group of coenzyme A with the carboxy group of gamma-linolenic acid. (Chemical Entities of Biological Interest Ontology, CHEBI_15508)
Genes: ACOT1, ACOT2, ACOT4, ACOT7, ACOT8, BAAT

## S-(Hydroxymethyl)glutathione
Conjugate base of S-(hydroxymethyl)glutathione. (Chemical Entities of Biological Interest Ontology, CHEBI_58758)
Genes: ADH5

## Dolichyl beta-D-mannosyl phosphate
Genes: DPM1

## N-[(3a,5b,7b)-7-hydroxy-24-oxo-3-(sulfooxy)cholan-24-yl]-Glycine
Genes: GLYAT, GLYATL1, GLYATL2, GLYATL3

## L-Fucose
Any form of fucose having L configuration. (Chemical Entities of Biological Interest Ontology, CHEBI_18287)
Genes: ACHE, FUCA1, FUCA2, FCSK

## Carbamoyl phosphate
An acyl monophosphate that has formula CH4NO5P. (Chemical Entities of Biological Interest Ontology, CHEBI_17672)
Genes: CAD, CPS1, OTC

## beta-Lactose
The beta-anomer of lactose. (Chemical Entities of Biological Interest Ontology, CHEBI_36218)
Genes: B4GALT1, B4GALT2, GLB1, LALBA, LCT

## CL(18:2(9Z,12Z)/20:4(8Z,11Z,14Z,17Z)/20:4(8Z,11Z,14Z,17Z)/20:4(8Z,11Z,14Z,17Z))
Genes: APOH, CRLS1, LCLAT1

## Luteolin 7-O-[beta-D-glucuronosyl-(1->2)-beta-D-glucuronide]-4'-O-beta-D-glucuronide
Genes: GUSB

## N-[(3a,5b,7a,12a)-3,12-dihydroxy-24-oxo-7-(sulfooxy)cholan-24-yl]-Glycine
Genes: GLYAT, GLYATL1, GLYATL2, GLYATL3

## Heptacarboxylporphyrin III
Genes: UROD

## 4-Acetamido-2-amino-6-nitrotoluene
Genes: NAT1, NAT2

## all-trans-18-Hydroxyretinoic acid
A retinoid that has formula C20H28O3. (Chemical Entities of Biological Interest Ontology, CHEBI_80657)
Genes: CYP4A11, CYP4A22

## 11b-Hydroxyprogesterone
Genes: CYP11B1, CYP11B2, CYP17A1, CYP21A2

## N1-(alpha-D-ribosyl)-5,6-dimethyl-benzimidazole
Genes: PHPT1

## Adenosine 2'-phosphate
A purine ribonucleoside 2'-monophosphate that has formula C10H14N5O7P. (Chemical Entities of Biological Interest Ontology, CHEBI_28223)
Genes: CNP

## Saccharopine
Genes: AASS, SCCPDH

## 1,4'-Bipiperidine-1'-carboxylic acid
A carboxylic acid that has formula C11H20N2O2. (Chemical Entities of Biological Interest Ontology, CHEBI_80763)
Genes: CES1, CES2

## trans-1,2-Dihydrobenzene-1,2-diol
Genes: AKR1C1, AKR1C2, AKR1C3, AKR1C4, DHDH

## 4-beta-Hydroxymethyl-4-alpha-methyl-5-alpha-cholest-7-en-3-beta-ol
A 3beta-hydroxy steroid that has formula C29H50O2. (Chemical Entities of Biological Interest Ontology, CHEBI_15717)
Genes: MSMO1

## trans-3,4-Dihydro-3,4-dihydroxy-7,12-dimethylbenz[a]anthracene
A phenanthrol that has formula C20H18O2. (Chemical Entities of Biological Interest Ontology, CHEBI_82518)
Genes: EPHX1

## Tetracosapentaenoyl coenzyme A, n-6
Genes: ACOX1, ACOX3


Collection: HMDB Metabolites of Enzymes
